Organism: Caenorhabditis elegans
Source: Alliance of Genome Resources curated wild-type expression

Genes expressed here (55):
- mdl-1 (Mad-like protein 1): (Nematoda Life Stage, in situ reporter) PMID:31393064
- snf-11 (Transporter): (Nematoda Life Stage, in situ reporter) PMID:15542610
- lin-14 (Protein lin-14): (Nematoda Life Stage, in situ reporter) PMID:22692424
- acr-12 (AcetylCholine Receptor): (Nematoda Life Stage, in situ reporter) PMID:23536067
- lin-29 (C2H2-type domain-containing protein;Zinc finger transcription factor lin-29): (L4 larva Ce, expression assay) PMID:30599092; (adult Ce, expression assay) PMID:30599092
- flp-11 (SPLDEEDFAPESPLQ-amide): (Nematoda Life Stage, in situ reporter) PMID:15236235
- pde-4 (Phosphodiesterase;putative 3',5'-cyclic-AMP phosphodiesterase pde-4): (L1 larva Ce, in situ reporter) PMID:29033363
- tns-1 (Tensin homolog): (Nematoda Life Stage, in situ reporter) PMID:31109965
- acr-15 (Acetylcholine receptor subunit alpha-type acr-15): (Nematoda Life Stage, in situ reporter) PMID:17612406
- lgc-46 (putative ligand-gated ion channel 46): (Nematoda Life Stage, in situ reporter) PMID:17612406
- tiam-1 (DH domain-containing protein): (Nematoda Life Stage, in situ reporter) PMID:22570618
- rpy-1 (43 kDa receptor-associated protein of the synapse homolog): (Nematoda Life Stage, in situ reporter) PMID:17612406; (Nematoda Life Stage, in situ reporter) PMID:15780142
- inx-14 (Innexin-14): (Nematoda Life Stage, in situ reporter) PMID:19621339
- riok-1 (Serine/threonine-protein kinase RIO1): (Nematoda Life Stage, in situ reporter) PMID:24929033
- gar-3 (Muscarinic acetylcholine receptor gar-3): (Nematoda Life Stage, in situ reporter) PMID:17287516
- cle-1 (Collagen alpha-1(XVIII) chain;Endostatin domain-containing protein;Fibronectin type-III domain-containing protein): (Nematoda Life Stage, in situ reporter) PMID:11257122
- npr-1 (Neuropeptide receptor npr-1): (Nematoda Life Stage, in situ reporter) PMID:12410311
- unc-40 (Netrin receptor unc-40): (Nematoda Life Stage, in situ reporter) PMID:8861903
- unc-63 (Acetylcholine receptor subunit alpha-type unc-63): (Nematoda Life Stage, in situ reporter) PMID:15280391
- ser-2 (G-protein coupled receptors family 1 profile domain-containing protein;Tyramine receptor Ser-2): (Nematoda Life Stage, in situ reporter) PMID:23565061
- F47B8.3 (Glutaredoxin domain-containing protein): (Nematoda Life Stage, in situ reporter) PMID:18284693
- hmr-1 (Cadherin-related hmr-1): (Nematoda Life Stage, in situ reporter) PMID:11790304
- atg-13 (Autophagy-related protein 13 homolog): (Nematoda Life Stage, in situ reporter) PMID:19377305
- unc-8 (Degenerin unc-8): (Nematoda Life Stage, in situ reporter) PMID:9010209
- lin-17 (Frizzled-4): (Nematoda Life Stage, in situ reporter) PMID:23376536
- unc-55 (Nuclear hormone receptor unc-55): (Nematoda Life Stage, expression assay) PMID:29033363; (Nematoda Life Stage, in situ reporter) PMID:27634571; 1 more
- unc-41 (Putative stoned B-like protein): (Nematoda Life Stage, in situ reporter) PMID:22808098
- unc-30 (Homeobox domain-containing protein;Homeobox protein unc-30): (Nematoda Life Stage, immunohistochemistry) PMID:7997265
- lin-4 (ncRNA): (Nematoda Life Stage, in situ reporter) PMID:22692424
- gpr-158 (G-protein coupled receptors family 3 profile domain-containing protein): (Nematoda Life Stage, in situ reporter) PMID:17612406
- cdh-4 (Cadherin-4): (Nematoda Life Stage, in situ reporter) PMID:22442082
- unc-51 (Serine/threonine-protein kinase unc-51): (Nematoda Life Stage, in situ reporter) PMID:9242488; (Nematoda Life Stage, in situ reporter) PMID:16887826
- pat-3 (Integrin beta pat-3): (Nematoda Life Stage, in situ reporter) PMID:31109965
- oig-1 (Immunoglobulin domain-containing protein oig-1): (adult Ce, in situ reporter) PMID:26387713; (all stages Ce, in situ reporter) PMID:26083757; 1 more
- dsh-1 (DiSHevelled related): (Nematoda Life Stage, in situ reporter) PMID:23376536
- F55C12.4 (uncharacterized protein): (Nematoda Life Stage, in situ reporter) PMID:15780142; (Nematoda Life Stage, in situ reporter) PMID:17612406
- inx-3 (Innexin-3): (Nematoda Life Stage, in situ reporter) PMID:19621339
- ntc-1 (Nematocin): (Nematoda Life Stage, in situ reporter) PMID:23112335
- unc-25 (Glutamate decarboxylase;Glutamate decarboxylase 1): (Nematoda Life Stage, expression assay) PMID:8332190
- unc-32 (V-type proton ATPase 116 kDa subunit a 1): (Nematoda Life Stage, in situ reporter) PMID:11110798
- mod-1 (Serotonin-gated chloride channel mod-1): (Nematoda Life Stage, in situ reporter) PMID:23023001
- rskd-1 (PX domain-containing protein): (Nematoda Life Stage, in situ reporter) PMID:11997343
- unc-7 (Innexin;Innexin unc-7): (Nematoda Life Stage, in situ reporter) PMID:19432959
- srsx-30 (G-protein coupled receptors family 1 profile domain-containing protein): (Nematoda Life Stage, in situ reporter) PMID:29293491
- mec-12 (Detyrosinated tubulin alpha-3 chain): (Nematoda Life Stage, in situ reporter) PMID:17612406
- alr-1 (Homeobox ARX homolog alr-1): (Nematoda Life Stage, immunohistochemistry) PMID:15790968
- nssp-84 (neuronal small secreted protein): (Nematoda Life Stage, in situ reporter) PMID:18284693
- unc-5 (Netrin receptor unc-5): (Nematoda Life Stage, in situ reporter) PMID:10631179
- nanp-1 (Phosphoglycolate phosphatase): (Nematoda Life Stage, in situ reporter) PMID:15780142; (Nematoda Life Stage, in situ reporter) PMID:17612406
- syg-1 (Ig-like domain-containing protein;Synaptogenesis protein syg-1): (Nematoda Life Stage, in situ reporter) PMID:17612406
- unc-3 (Transcription factor unc-3): (Nematoda Life Stage, immunohistochemistry) PMID:9502737
- mab-9 (T-box protein 12): (Nematoda Life Stage, in situ reporter) PMID:18358469; (Nematoda Life Stage, in situ reporter) PMID:17612406; 1 more
- unc-14 (RUN domain-containing protein): (Nematoda Life Stage, in situ reporter) PMID:9242488; (Nematoda Life Stage, in situ reporter) PMID:16887826
- zag-1 (Zinc finger E-box-binding homeobox protein zag-1): (Nematoda Life Stage, in situ reporter) PMID:30291162
- unc-9 (Innexin;Innexin unc-9): (Nematoda Life Stage, in situ reporter) PMID:19621339

Further genes annotated to more specific terms (36):
- ced-10 (Ras-related protein ced-10)
- ceh-100 (Homeobox domain-containing protein)
- ceh-13 (Homeobox protein ceh-13)
- ceh-18 (Homeobox protein ceh-18;POU domain protein)
- ceh-20 (Homeobox protein ceh-20)
- ceh-21 (Homeobox protein ceh-21)
- ceh-30 (Homeobox protein ceh-30)
- ceh-38 (Homeobox protein ceh-38;One cut domain family member)
- ceh-39 (Homeobox protein ceh-39)
- ceh-41 (Homeobox domain-containing protein)
- ceh-44 (Homeobox protein cut-like ceh-44)
- ceh-48 (One cut domain family member)
- ceh-58 (Homeobox domain-containing protein)
- ceh-74 (Homeobox domain-containing protein)
- ceh-82 (Homeobox domain-containing protein)
- ceh-88 (Homeobox domain-containing protein)
- ceh-89 (Homeodomain-only protein)
- dkf-1 (Serine/threonine-protein kinase dkf-1)
- dop-3 (Dopamine receptor 3)
- dve-1 (Homeobox protein dve-1)
- egl-5 (Homeobox protein egl-5)
- flp-3 (TPLGTMRF-amide)
- hrpu-2 (RRM domain-containing protein)
- ina-1 (Integrin alpha ina-1)
- kin-20 (Casein kinase I isoform delta)
- lin-39 (Homeobox protein lin-39)
- lin-41 (Protein lin-41)
- mab-5 (Homeobox protein mab-5)
- nmgp-1 (Neuronal Membrane GlycoProtein)
- nsy-7 (Transcription factor nsy-7)
- sng-1 (Synaptogyrin homolog 1)
- unc-42 (Homeobox protein unc-42)
- unc-46 (Lysosome-associated membrane glycoprotein 5)
- unc-47 (Vesicular GABA transporter)
- unc-62 (Homeobox protein unc-62)
- vab-3 (Paired box protein 6 homolog)

Structure: VD neuron
Neuron class of thirteen motoneurons, with cell bodies in the ventral cord, which innervate ventral muscles. Each cell has an anteriorly directed process emanating from its cell body.
Identifier: WBbt:0005303
Parent terms: is a GABAergic neuron; is a motor neuron
Child terms with annotated genes: VD13 (33); VD12 (39); VD11 (36); VD10 (35); VD9 (35); VD8 (35); VD7 (35); VD6 (36); VD5 (36); VD4 (35); VD3 (35); VD2 (35); VD1 (32)
